Organism: Homo sapiens
Source: Probes & Drugs

Targets (17):
- HRH3 (histamine receptor H3): biochemical pActivity 4.62
- ADORA3 (adenosine A3 receptor): biochemical pActivity 4.6
- CHRM1 (cholinergic receptor muscarinic 1): biochemical pActivity 4.54
- RPSC: inhibitor
- RPSN: inhibitor
- PTGS1 (prostaglandin-endoperoxide synthase 1): biochemical pActivity 6.7
- CHRM2 (cholinergic receptor muscarinic 2): biochemical pActivity 5.2; cellular pActivity 4.61
- RPSS: inhibitor
- OPRD1 (opioid receptor delta 1): biochemical pActivity 4.57
- ADRA2B (adrenoceptor alpha 2B): biochemical pActivity 4.52
- NR1I2 (nuclear receptor subfamily 1 group I member 2): biochemical pActivity 4.55
- DRD3 (dopamine receptor D3): biochemical pActivity 4.57
- RPSG: inhibitor
- HTR3A (5-hydroxytryptamine receptor 3A): biochemical pActivity 4.6
- SLC6A4 (solute carrier family 6 member 4): biochemical pActivity 4.96
- PTGS2 (prostaglandin-endoperoxide synthase 2): biochemical pActivity 6.07
- RPSH: inhibitor

Compound: OMADACYCLINE
